Organism: Rattus norvegicus
Source: Gene Ontology annotations
Aspect: biological process
Evidence codes: IMP mutant phenotype; ISO sequence orthology

Genes annotated directly (3):
- Hsd11b2 (hydroxysteroid 11-beta dehydrogenase 2): involved in, IMP PMID:15718388
- Cyp11b3 (cytochrome P450, family 11, subfamily b, polypeptide 3): acts upstream of or within, ISO | involved in, ISO
- Nr3c2 (nuclear receptor subfamily 3, group C, member 2): involved in, ISO

GO term: regulation of blood volume by renal aldosterone
The process in which the hormone aldosterone decreases the rate of diuresis and natriuresis resulting in increased blood volume.
Identifier: GO:0002017
Synonyms: aldosterone mediated regulation of blood volume; renal regulation of blood volume by aldosterone
Parent terms: is a regulation of systemic arterial blood pressure by hormone; is a positive regulation of systemic arterial blood pressure
